Capra aegagrus: curated Gene Ontology annotations
Source: UniProt-GOA
Evidence codes: ISS sequence or structural similarity

cholesterol efflux (biological process, GO:0033344)
- APOE (Apolipoprotein E): involved in, ISS

chylomicron remnant clearance (biological process, GO:0034382)
- APOE: involved in, ISS

high-density lipoprotein particle assembly (biological process, GO:0034380)
- APOE: involved in, ISS

intermediate-density lipoprotein particle clearance (biological process, GO:0071831)
- APOE: involved in, ISS

lipoprotein biosynthetic process (biological process, GO:0042158)
- APOE: involved in, ISS

melanosome organization (biological process, GO:0032438)
- APOE: involved in, ISS

negative regulation of amyloid fibril formation (biological process, GO:1905907)
- APOE: involved in, ISS

positive regulation of amyloid-beta clearance (biological process, GO:1900223)
- APOE: involved in, ISS

triglyceride-rich lipoprotein particle clearance (biological process, GO:0071830)
- APOE: involved in, ISS

very-low-density lipoprotein particle clearance (biological process, GO:0034447)
- APOE: involved in, ISS

extracellular exosome (cellular component, GO:0070062)
- APOE: located in, ISS

extracellular matrix (cellular component, GO:0031012)
- APOE: located in, ISS

extracellular region (cellular component, GO:0005576)
- APOE: located in, ISS
- APOC2 (Apolipoprotein C-II): located in, ISS

extracellular vesicle (cellular component, GO:1903561)
- APOE: located in, ISS

high-density lipoprotein particle (cellular component, GO:0034364)
- APOE: part of, ISS

intermediate-density lipoprotein particle (cellular component, GO:0034363)
- APOE: part of, ISS

low-density lipoprotein particle (cellular component, GO:0034362)
- APOE: part of, ISS

mitochondrial inner membrane (cellular component, GO:0005743)
- MT-CYB (Cytochrome b): located in, ISS

multivesicular body, internal vesicle (cellular component, GO:0097487)
- APOE: located in, ISS

very-low-density lipoprotein particle (cellular component, GO:0034361)
- APOE: part of, ISS

heparan sulfate proteoglycan binding (molecular function, GO:0043395)
- APOE: enables, ISS

heparin binding (molecular function, GO:0008201)
- APOE: enables, ISS

identical protein binding (molecular function, GO:0042802)
- APOE: enables, ISS

low-density lipoprotein particle receptor binding (molecular function, GO:0050750)
- APOE: enables, ISS
